Organism: Homo sapiens
Source: miEAA, miRWalk GO mature

microRNAs (23):
hsa-miR-744-5p hsa-miR-183-5p hsa-miR-455-3p hsa-miR-148a-3p hsa-miR-92a-3p hsa-miR-326 hsa-miR-615-3p hsa-miR-339-5p hsa-miR-338-3p hsa-miR-335-5p hsa-miR-769-3p hsa-miR-155-5p hsa-miR-124-3p hsa-miR-671-5p hsa-miR-140-5p hsa-miR-324-5p hsa-miR-342-5p hsa-miR-34a-5p hsa-miR-125b-5p hsa-miR-331-3p hsa-miR-26b-5p hsa-miR-130b-3p hsa-miR-296-3p

microRNA set: GO0045880 positive regulation of smoothened signaling pathway
